dengue hemorrhagic fever
Xenopus tropicalis, Alliance of Genome Resources disease annotations

A dengue disease that occurs when a person experiences a second infection with a heterologous Dengue virus (Orthoflavivirus denguei) serotype, which is transmitted by Aedes mosquito bite. The infection has symptom hemorrhagic lesions of the skin, has symptom thrombocytopenia, has symptom reduction in the fluid part of the blood, and has symptom high fever. Four distinct Dengue virus serotypes have been identified.

Identifier: DOID:12206
Synonyms: dengue haemorrhagic fever; DHF; hemorrhagic dengue; Philippine Hemorrhagic Fever; severe dengue; Singapore hemorrhagic fever
Parent terms: is a dengue disease
Evidence codes: IEA electronic annotation

Associated genes (19):
- clec4ml (C-type lectin domain family 4 member M like): implicated via orthology, IEA based on CD209 (Hsa)
- fcgr1 (Fc receptor, IgG, high affinity I): implicated via orthology, IEA based on FCGR2A (Hsa)
- fcrla (high affinity immunoglobulin gamma Fc receptor I): implicated via orthology, IEA based on FCGR2A (Hsa)
- fcrlb (Fc receptor like B): implicated via orthology, IEA based on FCGR2A (Hsa)
- ifnl3 (interferon lambda 3 gene 1): implicated via orthology, IEA based on IFNL1 (Hsa)
- ifnl3.4 (interferon lambda 3 gene 4): implicated via orthology, IEA based on IFNL1 (Hsa)
- LOC100329164 (interferon lambda3): implicated via orthology, IEA based on IFNL1 (Hsa)
- LOC100494132 (Fc receptor-like protein 6): implicated via orthology, IEA based on FCGR2A (Hsa)
- LOC100494460 (Fc receptor-like protein 2): implicated via orthology, IEA based on FCGR2A (Hsa)
- LOC101734074 (interferon lambda-3): implicated via orthology, IEA based on IFNL1 (Hsa)
- LOC101734966 (interferon lambda-3): implicated via orthology, IEA based on IFNL1 (Hsa)
- LOC116406716 (transporter 2, ATP binding cassette subfamily B member): implicated via orthology, IEA based on TAP2 (Hsa)
- LOC116406858 (high affinity immunoglobulin gamma Fc receptor I-like): implicated via orthology, IEA based on FCGR2A (Hsa)
- LOC116406860 (Fc receptor-like protein 3): implicated via orthology, IEA based on FCGR2A (Hsa)
- slc6a4 (solute carrier family 6 (neurotransmitter transporter), member 4): implicated via orthology, IEA based on SLC6A4 (Hsa)
- tap2 (transporter 2, ATP-binding cassette, sub-family B (MDR/TAP)): implicated via orthology, IEA based on TAP2 (Hsa)
- XB5960289 (provisional ortholog of Fc receptor like 4): implicated via orthology, IEA based on FCGR2A (Hsa)
- xilr1 (Ig-like receptor 1): implicated via orthology, IEA based on KIR3DS1 (Hsa)
- xilr2 (Ig-like receptor 2): implicated via orthology, IEA based on KIR3DS1 (Hsa)
